TG(22:5(4Z,7Z,10Z,13Z,16Z)/18:0/18:3(9Z,12Z,15Z))
Homo sapiens, Harmonizome dataset HMDB Metabolites of Enzymes

Link: http://www.hmdb.ca/metabolites/HMDB54934
Set type: metabolite
Association: protein-metabolite associations by manual literature curation
Measurement: association by literature curation

Genes (34):
- APOA1 (apolipoprotein A1)
- APOA4 (apolipoprotein A4)
- APOA5 (apolipoprotein A5)
- APOB (apolipoprotein B)
- APOC3 (apolipoprotein C3)
- APOE (apolipoprotein E)
- CD36 (CD36 molecule (CD36 blood group))
- CEL (carboxyl ester lipase)
- CES1 (carboxylesterase 1)
- CETP (cholesteryl ester transfer protein)
- CPT1A (carnitine palmitoyltransferase 1A)
- CPT1B (carnitine palmitoyltransferase 1B)
- CPT2 (carnitine palmitoyltransferase 2)
- DGAT1 (diacylglycerol O-acyltransferase 1)
- DGAT2 (diacylglycerol O-acyltransferase 2)
- LIPA (lipase A, lysosomal acid type)
- LIPC (lipase C, hepatic type)
- LIPE (lipase E, hormone sensitive type)
- LIPF (lipase F, gastric type)
- LIPG (lipase G, endothelial type)
- LPL (lipoprotein lipase)
- MGLL (monoglyceride lipase)
- MOGAT1 (monoacylglycerol O-acyltransferase 1)
- MOGAT2 (monoacylglycerol O-acyltransferase 2)
- MOGAT3 (monoacylglycerol O-acyltransferase 3)
- MTTP (microsomal triglyceride transfer protein)
- P4HB (prolyl 4-hydroxylase subunit beta)
- PLB1 (phospholipase B1)
- PNLIP (pancreatic lipase)
- PNLIPRP1 (pancreatic lipase related protein 1)
- PNLIPRP2 (pancreatic lipase related protein 2 (gene/pseudogene))
- PNPLA3 (patatin like domain 3, 1-acylglycerol-3-phosphate O-acyltransferase)
- PNPLA4 (patatin like domain 4, phospholipase and triacylglycerol lipase)
- SLC27A1 (solute carrier family 27 member 1)
